Organism: Homo sapiens
Source: Harmonizome dataset InterPro Predicted Protein Domain Annotations
Set type: protein domain
Association: protein-protein domain associations by sequence similarity to domain signatures
Measurement: association by computational motif search

Genes (7):
GNPTAB, NOTCH1, NOTCH2, NOTCH3, NOTCH4, PAPPA, PAPPA2

Gene list: Notch domain
Link: https://www.ebi.ac.uk/interpro/entry/IPR000800
